Organism: Candida dubliniensis CD36
Source: Gene Ontology annotations
Aspect: biological process
Evidence codes: IEA electronic annotation

Genes annotated directly (1):
- IMH3 (IMP dehydrogenase): acts upstream of or within, IEA

Further genes annotated to more specific terms (17):
- ATP2 (F1F0 ATP synthase subunit beta)
- ADE13 (adenylosuccinase)
- ADE12 (adenylosuccinate synthase)
- CD36_63930 (uncharacterized protein)
- CYR1 (adenylate cyclase)
- CD36_12310 (nicotinamide-nucleotide adenylyltransferase)
- ADE1 (phosphoribosylaminoimidazolesuccinocarboxamide synthase)
- ADE17 (bifunctional phosphoribosylaminoimidazolecarboxamide formyltransferase/IMP cyclohydrolase)
- ADE2 (phosphoribosylaminoimidazole carboxylase)
- CD36_18110 (AMP deaminase)
- CD36_07360 (nicotinate-nucleotide diphosphorylase (carboxylating))
- NPT1 (nicotinate phosphoribosyltransferase)
- APT1 (adenine phosphoribosyltransferase)
- ADE6 (phosphoribosylformylglycinamidine synthase)
- YNK1 (nucleoside diphosphate kinase)
- ADE5,7 (bifunctional aminoimidazole ribotide synthase/glycinamide ribotide synthase)
- CD36_08000 (kynureninase)

GO term: purine nucleotide biosynthetic process
The chemical reactions and pathways resulting in the formation of a purine nucleotide, a compound consisting of nucleoside (a purine base linked to a deoxyribose or ribose sugar) esterified with a phosphate group at either the 3' or 5'-hydroxyl group of the sugar.
Identifier: GO:0006164
Synonyms: purine nucleotide anabolism; purine nucleotide biosynthesis; purine nucleotide formation; purine nucleotide synthesis
Parent terms: is a purine nucleotide metabolic process; is a nucleotide biosynthetic process; is a purine-containing compound biosynthetic process
Child terms with annotated genes: purine ribonucleotide biosynthetic process (13); NAD+ biosynthetic process (4); purine nucleotide salvage (2)
